Bronchiolitis, Viral
Homo sapiens, Harmonizome dataset HuGE Navigator Gene-Phenotype Associations

Set type: phenotype
Association: gene-phenotype associations by automated GWAS curation
Measurement: genetic association by text-mining

Genes (214):
ADAM33, ADRB2, ALOX5, ARG1, C3, C5, CASP1, CCL1, CCL11, CCL13, CCL14, CCL15, CCL16, CCL17, CCL18, CCL19, CCL2, CCL22, CCL23, CCL24, CCL25, CCL26, CCL27, CCL28, CCL4,
CCL5, CCL7, CCL8, CCR2, CCR3, CCR5, CD14, CD209, CD28, CD40, CD40LG, CD80, CD86, CDH1, CHIA, CHUK, CSF2, CSF3, CSF3R, CTLA4, CX3CR1, CXCL1, CXCL13, CXCL14, CXCL16,
CXCL2, CXCL3, CXCL5, CXCL6, CXCL8, CXCL9, CXCR2, CXCR3, CYBA, CYSLTR1, DPP10, EDN1, ELP1, FCER1A, FCER2, FOS, FOXP3, GATA3, GC, GNLY, GZMA, GZMB, HAVCR1, HAVCR2, HDC,
HNMT, ICAM1, IFNA1, IFNA13, IFNA14, IFNA2, IFNA5, IFNA6, IFNA8, IFNAR1, IFNAR2, IFNG, IFNGR2, IKBKB, IL10, IL10RA, IL10RB, IL11, IL12A, IL12B, IL12RB1, IL12RB2, IL13, IL13RA1, IL13RA2,
IL15, IL15RA, IL16, IL17A, IL17RA, IL18, IL18R1, IL19, IL1A, IL1B, IL1R1, IL1R2, IL1RN, IL2, IL20, IL21, IL22, IL23R, IL24, IL26, IL27, IL27RA, IL2RA, IL2RB, IL2RG,
IL3, IL4, IL4R, IL5, IL5RA, IL6, IL6R, IL7, IL9, IL9R, IRAK4, IRF1, IRF3, IRF5, IRF9, ITGB2, JAK1, JAK2, JUN, LTA, LTF, MBL2, MS4A2, MUC1, MUC2,
MUC4, MUC5AC, MUC5B, MUC7, NCF2, NFKB2, NFKBIA, NGF, NGFR, NOD2, NOS1, NOS2, NPSR1, NR3C1, P4HA2, PDLIM4, PECAM1, PF4, PHF11, PPBP, PRF1, PSMB8, PTGS2, RAD50, SCGB1A1,
SELL, SFTPB, SFTPC, SFTPD, SLC22A4, SLC22A5, SOCS2, SOCS3, STAT1, STAT3, STAT4, STAT5A, STAT6, TAC1, TACR2, TACR3, TAP1, TAP2, TBX21, TGFB1, TGFB2, TGFBR1, TLR1, TLR10, TLR2,
TLR3, TLR4, TLR5, TLR6, TLR7, TLR8, TLR9, TNF, TNFRSF1A, TNFRSF1B, TYK2, VCAM1, VDR, VIP
